Organism: Rattus norvegicus
Source: MSigDB C2, Enrichment Map gene sets
Note: members projected from human orthologs

Genes (41):
- Tln1 (talin 1)
- Cit (citron rho-interacting serine/threonine kinase)
- Msn (moesin)
- Jun (Jun proto-oncogene, AP-1 transcription factor subunit)
- Scai (suppressor of cancer cell invasion)
- Map2k3 (mitogen activated protein kinase kinase 3)
- Sh3gl2 (SH3 domain containing GRB2 like 2, endophilin A1)
- Ezr (ezrin)
- Myl2 (myosin light chain 2)
- Mapk12 (mitogen-activated protein kinase 12)
- Map2k6 (mitogen-activated protein kinase kinase 6)
- Pten (phosphatase and tensin homolog)
- Slc9a1 (solute carrier family 9 member A1)
- Diaph1 (diaphanous-related formin 1)
- Rdx (radixin)
- Rhoa (ras homolog family member A)
- Pard6a (par-6 family cell polarity regulator alpha)
- Rock2 (Rho-associated coiled-coil containing protein kinase 2)
- Cdkn1b (cyclin-dependent kinase inhibitor 1B)
- Pip5k1c (phosphatidylinositol-4-phosphate 5-kinase type 1 gamma)
- Atf2 (activating transcription factor 2)
- Acta1 (actin, alpha 1, skeletal muscle)
- Srf (serum response factor)
- Cfl1 (cofilin 1)
- F2rl2 (coagulation factor II (thrombin) receptor-like 2)
- Ccn1 (cellular communication network factor 1)
- Pkn2 (protein kinase N2)
- Pkn1 (protein kinase N1)
- Pld2 (phospholipase D2)
- Pip5k1b (phosphatidylinositol-4-phosphate 5-kinase type 1 beta)
- Itgb1 (integrin subunit beta 1)
- Fos (Fos proto-oncogene, AP-1 transcription factor subunit)
- Limk2 (LIM domain kinase 2)
- Pld1 (phospholipase D1)
- Prkcz (protein kinase C, zeta)
- Ppp1r12a (protein phosphatase 1, regulatory subunit 12A)
- Map2k4 (mitogen activated protein kinase kinase 4)
- Mapk8 (mitogen-activated protein kinase 8)
- Limk1 (LIM domain kinase 1)
- Slc9a3 (solute carrier family 9 member A3)
- Vcl (vinculin)

Pathway: PID_RHOA_PATHWAY
